pulmonary myocardium development
Bos taurus, Gene Ontology annotations

The progression of the pulmonary myocardium over time, from its initial formation to the mature structure. The pulmonary myocardium is the myocardial tissue present in the pulmonary vein.

Identifier: GO:0003350
Parent terms: is a striated muscle tissue development; part of venous blood vessel development
Aspect: biological process
Evidence codes: IEA electronic annotation

Genes annotated directly (1):
- SEMA3C (semaphorin 3C): involved in, IEA
